ESR1 (estrogen receptor 1)
Homo sapiens, ChEA3 tissue library, endocrine glands

Content: genes co-expressed with the factor in samples of this tissue

Co-expressed genes (300):
IGSF1, LDLRAD4, ZCCHC12, RP11-757O6.6, RHOT1P1, SLC7A2, LINC00328-2P, NELL2, SNX18P13, AC136896.2, LL0XNC01-131B10.2, MRPS35P3, FRMPD2, TRPC5, CNMD, RP11-448K10.1, RP3-363L9.1, PDZRN4, RP11-395M19.1, LOXL4, ALK, ANKRD20A11P, GDF6, RHOT1P2, CYSLTR2,
ZNF486, BNIP3P16, RP11-556G22.1, PLXNA4, RP11-44N17.2, BOC, MAOA, AC073657.1, OCLN, SEMA6D, LRIG3, RP11-550A9.1, AC026348.1, EGFEM1P, CCT4P2, LRP4, RP11-231N9.1, ZNF676, TMEM132D, HPCAL4, RP11-31K23.1, ANKRD20A5P, RP11-44N17.1, RP11-550A18.1, HYDIN2,
AFF1, SSBP2, NAV2, PIWIL1, ACER2, ERVV-1, NIPAL3, NANOGP4, CTSH, LONRF2, ABCA13, RP11-241F15.10, CHST2, GXYLT2, OLFML3, ZNF91, ATP5MKP1, ATP11A, GEMIN8P3, CLPSL1, RP11-255H23.2, IKZF2, SGIP1, ARNT2, ST6GALNAC3,
LRBA, RP11-183E9.2, ZNF727, FRMPD2B, SIPA1L2, RBMX2P2, HRNR, RP11-437B10.1, FNDC1, AL596220.1, CPVL, KDM4C, CCDC148, TTC39B, MEGF11, RASGRF1, ADAMTS18, DMD, CYP4F35P, DOCK3, NTRK2, SEMA4D, TRAK2, RP11-118B18.3, LETM1P2,
CFAP161, RP11-553D4.2, GREB1, NEUROG2, C1GALT1P1, AP000769.1, FAM20A, MTUS1, ST3GAL5, MED13, KLK11, SORCS1, DOCK9, MTCL2, PKP4, DDX3P1, RP11-342L8.2, TMSB4XP6, AC005042.2, ST6GAL2, HS6ST2, NYNRIN, CFAP44, DSP, MTMR7,
NBAS, UNC5C, FARP1, RP13-395E19.4, ZNF728, GUSBP6, FHAD1, FRMD3, SLC2A3P2, MKRN5P, ANO1, AC011816.1, ITSN2, NECTIN4-AS1, HYDIN, FYN, SNX18P12, ZSCAN31, GABRG3, RP11-384L8.2, ENTPD1, DNM1P47, RNF146, GTF3C1, ATF7IP,
KCNQ5, SLC39A10, PIEZO2, PARP14, DHRS3, KRT8P14, KCNIP4, DLX5, SEMA5B, SACK1B, SLIT3, TM4SF4, ZNF354B, AGR2, PCDH8, KIAA1217, CHN2, NDUFB4P6, SOBP, PLCB4, PTCHD4, CHST11, RPL7L1P12, RP13-36G14.3, BNIP3P30,
FBN1, ZHX2, HIPK1, ABI2, CPLANE1, TCERG1L, SKOR2, ENPP7P12, KCNK17, PAK1, OR52B6, PCDHGB3, PSAPL1, CTC-344H19.6, RXRG, PKNOX2, AC093826.1, OR7E13P, PCDHGB9P, SLIT1, CC2D2B, RP11-376N17.4, TMEM215, TMEM108, EPHA4,
PPEF2, NRIP1, CCDC187, SNX18P1Y, RP11-313M3.1, BAZ2B, ZMAT3, RGPD6, ADAM28, BBIP1, HEG1, SERPINE4P, OR7E2P, PCDH1, FSIP2, NMNAT1P1, NT5C2, RP11-530N7.2, ATP12A, MACF1, RP11-162G10.1, AC004824.1, AC004824.2, PPIAP26, OLFML2A,
SPTLC3, RP11-248J23.7, GREB1L, MAGI3, RP11-629O1.3, HNRNPDLP2, GPCPD1, AC008914.1, OR10AD1, RP11-688H10.1, ZNF770, ITPR2, COL17A1, RP11-335E14.1, AL365273.1, RP11-602M11.4, SNX18P3, UGT1A12P, GRIK3, RP3-384D21.2, UGT1A11P, RP1-3E10.2, CIAPIN1P, SORCS2, RP11-114N19.5,
RBMS2, ENPP7P10, ATP9B, ST3GAL1, AL136097.1, PCYOX1, NCMAP, ZNF84, TUT4, GLG1, AR, MIPOL1, TRANK1, PTPN21, ALDH5A1, NAV1, ZNF652P1, BMP2KL, ZNF772, KIAA1328, RP11-301M17.2, MFSD2A, STK32A, ATP6V0E1P1, GJA4,
TLE3, MCTP2, CLIP4, RPAP2, RP11-403I13.10, MIA2, TENM1, RP11-147L13.7, OR11Q1P, SH3YL1, FSCN1P1, AC107081.1, ZNF208, PRDM1, RP11-2A1.1, TNKS, ATP8B1, BARX1, RAB27A, PCM1, MXRA5, TLDC2, IGF1R, DNAJC22, TANC1
